# Short stature, Dauber-Argente type

Organism: Homo sapiens
Source: GenCC gene-disease validity submissions

Genes (1):
- PAPPA2 (pappalysin 2): moderate (autosomal recessive, Ambry Genetics); strong (autosomal recessive, Labcorp Genetics (formerly Invitae)) PMID:26902202 PMID:30977789; strong (autosomal recessive, PanelApp Australia) PMID:26902202 PMID:32739295

Identifier: MONDO:0859182
